Organism: Homo sapiens
Source: Gene Ontology annotations
Aspect: biological process
Evidence codes: IBA biological aspect of ancestor; IEA electronic annotation; ISS sequence or structural similarity

Genes annotated directly (4):
- AXDND1 (axonemal dynein light chain domain containing 1): involved in, ISS
- CCDC178 (coiled-coil domain containing 178): involved in, IEA
- CFAP53 (cilia and flagella associated protein 53): involved in, ISS
- MEIG1 (meiosis/spermiogenesis associated 1): involved in, IBA

Genes annotated directly: involved in, ISS; IEA (5):
CCDC146, CCDC181, PFN4, SPAG17, STK33

GO term: manchette assembly
The aggregation, arrangement and bonding together of a set of components to form a manchette.
Identifier: GO:1905198
Synonyms: manchette formation
Parent terms: is a cellular component assembly; part of spermatid development
